smooth endoplasmic reticulum membrane
Sus scrofa, Gene Ontology annotations

The lipid bilayer surrounding the smooth endoplasmic reticulum.

Identifier: GO:0030868
Synonyms: SER membrane; smooth ER membrane
Parent terms: is a endoplasmic reticulum membrane; is a bounding membrane of organelle; part of smooth endoplasmic reticulum
Aspect: cellular component
Evidence codes: IBA biological aspect of ancestor; IEA electronic annotation; ISS sequence or structural similarity

Genes annotated directly (2):
- PGRMC1 (progesterone receptor membrane component 1): located in, ISS; IEA
- TTYH1 (tweety family member 1): is active in, IBA

Genes annotated directly: located in, IEA (5):
- PGRMC2 (progesterone receptor membrane component 2)
- AQP8 (aquaporin 8)
- CYB5D2 (cytochrome b5 domain containing 2)
- FTCD (formimidoyltransferase cyclodeaminase)
- STX17 (syntaxin 17)
